Structure: ABprapppp
Species: Caenorhabditis elegans
Database: Alliance of Genome Resources curated wild-type expression
Description: embryonic cell
Identifier: WBbt:0006056
Parent terms: is a embryonic cell

Genes expressed here (5):
- hlh-2 (Helix-loop-helix protein hlh-2): (Nematoda Life Stage, immunohistochemistry) PMID:9187144
- elt-6 (Transcription factor elt-6): (Nematoda Life Stage, in situ reporter) PMID:11532911
- cnd-1 (Neurogenic differentiation factor 1): (Nematoda Life Stage, in situ reporter) PMID:18587405
- ten-1 (EGF-like domain-containing protein;Teneurin-1;Tox-GHH domain-containing protein): (Nematoda Life Stage, in situ reporter) PMID:15936327
- egl-18 (Putative transcription factor egl-18): (Nematoda Life Stage, in situ reporter) PMID:11532911
